positive regulation of lipid transport
Gallus gallus, Gene Ontology annotations

Any process that activates or increases the frequency, rate or extent of the directed movement of lipids into, out of or within a cell, or between cells, by means of some agent such as a transporter or pore.

Identifier: GO:0032370
Synonyms: up regulation of lipid transport; up-regulation of lipid transport; upregulation of lipid transport
Parent terms: is a regulation of lipid transport; is a positive regulation of transport; is a positive regulation of lipid localization
Regulates: positively regulates lipid transport
Child terms with annotated genes: positive regulation of sterol transport (19); positive regulation of intracellular lipid transport (2); positive regulation of acylglycerol transport (3); positive regulation of fatty acid transport (7); positive regulation of steroid hormone secretion (9); positive regulation of phospholipid transport (8)
Aspect: biological process
Evidence codes: IEA electronic annotation

Genes annotated directly (1):
- PLA2G7 (phospholipase A2 group VII): involved in, IEA

Further genes annotated to more specific terms (43):
- ABCG4 (ATP binding cassette subfamily G member 4)
- TRIAP1 (TP53 regulated inhibitor of apoptosis 1)
- BMP7 (bone morphogenetic protein 7)
- SPP1 (secreted phosphoprotein 1)
- CAV1 (caveolin 1)
- TNFSF11 (tumor necrosis factor superfamily member 11)
- GHRL (ghrelin/obestatin prepropeptide)
- LPL (lipoprotein lipase)
- ACSL5 (acyl-CoA synthetase long-chain family member 5)
- LIPG (lipase G, endothelial type)
- NR1H3 (nuclear receptor subfamily 1 group H member 3)
- CDC50A (cell division cycle 50 P4-ATPase accessory subunit A)
- LPCAT3 (lysophosphatidylcholine acyltransferase 3)
- PRELID1 (PRELI domain containing 1)
- LDLRAP1 (low density lipoprotein receptor adaptor protein 1)
- BMP4 (bone morphogenetic protein 4)
- ABCA12 (ATP binding cassette subfamily A member 12)
- NKX3-1 (NK3 homeobox 1)
- PITPNM2 (phosphatidylinositol transfer protein membrane associated 2)
- ABCB1 (ATP binding cassette subfamily B member 1)
- ABCA1 (ATP binding cassette subfamily A member 1)
- ABCA5 (ATP binding cassette subfamily A member 5)
- PLA2G10 (phospholipase A2 group X)
- ABCA3 (ATP binding cassette subfamily A member 3)
- SIRT1 (sirtuin 1)
- EEPD1 (endonuclease/exonuclease/phosphatase family domain containing 1)
- PLA2R1 (phospholipase A2 receptor 1)
- C1QTNF1 (C1q and TNF related 1)
- SCP2 (sterol carrier protein 2)
- FASLG (Fas ligand (TNF superfamily, member 6))
- ADIPOQ (adiponectin, C1Q and collagen domain containing)
- ABCA13 (ATP binding cassette subfamily A member 13)
- AVPR1B (arginine vasopressin receptor 1B)
- PLTP (phospholipid transfer protein)
- GAL (galanin and GMAP prepropeptide)
- CYP19A1 (cytochrome P450 family 19 subfamily A member 1)
- TNFRSF11A (TNF receptor superfamily member 11a)
- ABCG1 (ATP binding cassette subfamily G member 1)
- MIF (macrophage migration inhibitory factor)
- DENND5B (DENN domain containing 5B)
- LEP (leptin)
- APOA1 (apolipoprotein AI)
- PTCH1 (patched 1)
